Organism: Homo sapiens
Source: Harmonizome dataset TargetScan Predicted Conserved microRNA Targets
Set type: microRNA
Association: target gene-microRNA associations predicted using conserved miRNA seed sequences
Measurement: association by computational motif search

Genes (1936):
TRIM9, NCOA2, SI, CHST11, RBM20, FDFT1, SEC14L1, FCHO2, KLHL42, PSMD3, PWWP2A, LLGL1, PTPRZ1, APPL1, LMTK2, TM9SF3, IRF2BP2, CYP20A1, MXD4, TEX36, SLC22A5, CHRDL1, SETD7, PRSS22, ST8SIA1,
TMEM39A, CLCN2, WTAP, LEPR, TRPC3, OSGIN2, LRRTM1, ATP11B, NEK1, ZNF281, ZRANB2, E2F3, TENT4A, FOXD1, OLA1, TMEM237, S1PR1, SYK, CACNG2, NFKBIA, MPPED1, TTC7B, CNTN1, DENND11, IFNGR1,
ACSL6, CCNL1, CASZ1, ELOVL2, AHCYL1, LTN1, NKAIN2, ATP7B, MEIS2, BCL2L11, LRP6, GLTP, DENND1B, LIN7C, ELAPOR1, PREX1, C3orf70, SMARCE1, B4GALT5, TRRAP, HSPB3, IL1RAP, FZD5, AMFR, PFKFB2,
PARD6B, CDKN1B, KIF24, UBE2K, ARHGEF11, TOB1, SLC15A1, EDEM1, SSTR1, PPFIA2, RGS7BP, TSGA10, MAP3K7CL, KDELR2, RCOR3, HNF4G, AAK1, ZNF638, RANBP9, ID2, NLN, MPPED2, STON1, SF3B1, DUSP8,
PDS5B, SH3KBP1, PPP1R26, NHSL3, YBX1, MXRA8, SPRED2, DDHD1, IRAG2, NAF1, KDM7A, STT3A, RASGEF1A, UBR5, NTNG1, TCF3, CTTN, EXOC6, ANK1, SSH2, BIVM, MPP7, SP8, ACTR2, BACH1,
RPS6KA2, ANKRD10, MTTP, HORMAD1, PITPNM3, AKAP13, TUT7, SEC23IP, BBC3, FOXQ1, XPNPEP1, FLT3, ZDHHC16, ARL5B, SNX29, ZNF512B, TBC1D9, ATG3, GRAMD2A, DLGAP1, NACC2, SLC35F2, PXYLP1, WNK3, CBX5,
STK38L, DARS1, S100A10, ATP2C2, PLAU, SMAD3, PKD2, EBF1, FOXP1, SIPA1L3, GPAM, PURA, RCC1, RNF141, RPE, ZNF397, GALNT2, COPB2, GRM5, ANK3, PPRC1, IKZF1, CHD5, UBE2B, ATP8B2,
MPPE1, NRAS, USF2, GABBR2, IER5, PKP4, PPIL1, PLAGL2, SLC26A7, RBBP6, MIER3, DDX46, COL10A1, DMP1, ENY2, GLI3, GTF2IRD1, KCNQ3, LRRN1, ACTN4, HOXA7, BICRA, SYNE2, LRTM2, ARHGAP23,
ARHGAP26, TOB2, CITED2, ACLY, ANGEL2, QSER1, ETF1, OTX2, CLASP1, CTDNEP1, SDC4, SSH1, SCAI, ATP1A1, GABPA, SERPINF2, DDX42, TENT5A, PATZ1, MMS22L, GOLGA3, SIX3, UCK2, TNFRSF19, CATSPER2,
MYH10, OAF, HSDL2, SLC35A2, TMEM170B, TRIOBP, ZIC2, MEGF11, CCP110, PCSK2, PAQR9, AGPS, NLGN1, INO80, MRAS, HM13, HNRNPK, RARA, RAB22A, GCOM1, GLB1, UBE2D1, ALDH1L2, MYL12B, NEURL1B,
MT1X, ZNF319, CDC14B, PRSS23, WAS, ANKRD40, GORASP1, GNPNAT1, KHDRBS2, ZNF618, PLPP3, TRAM2, SPOCD1, TMEM100, NUP50, TMEM144, CPNE4, ELAVL2, FRAS1, SVEP1, TRIM63, CCNG2, MSMO1, COG3, PRR13,
CEP135, CMAS, OTUD1, PRRC1, ARID1A, LINGO1, ODC1, PABIR1, ARCN1, AFF3, DLX2, ZYG11B, HNRNPU, FBXO32, FNIP1, NAP1L5, FZD1, AK4, DAZAP1, CELSR1, PRCC, ORMDL3, PODN, SURF4, PLXNA4,
C8orf44-SGK3, SGK3, KMT2E, SIKE1, PAX6, DCUN1D2, ATXN7L3, VANGL2, ZDBF2, KIAA0232, TXLNG, SLC12A1, RMND5A, ABHD10, PBRM1, MGAT4A, MGAT4B, BTBD9, BCLAF1, MEIS1, NCOA1, TLNRD1, HERC3, MAPK1IP1L, HIPK2,
WDR43, EXTL3, GRIA3, MMD, REV1, XIAP, ABCD4, HMGB2, GREM2, GNB4, TMEM87B, TMEM87A, TRAF3, NECAP2, TGFBR2, FBXO3, GDNF, HMGCL, NUAK1, ZNF436, LYRM7, NKX2-2, PTP4A2, SMC5, ZBTB21,
BEND4, YIPF5, CPEB4, CPEB3, BTG1, ADRA2A, FBXO11, SSX2IP, RRM2, CTTNBP2NL, ASTN1, RAP1B, PHF21B, C10orf90, ZPLD1, CREB5, EN2, MANF, CEP57, SNRNP27, TRA2B, SLC39A6, MIDN, GCSH, GLCE,
ZBTB46, RRAD, PKNOX1, PEX5, XRN2, SMC6, TOR1AIP2, TAF15, CSK, ARMC8, TCERG1L, NTS, STAT3, TSPAN15, AFF4, AGAP1, KBTBD3, ABCB5, RICTOR, PHAF1, RPS6KB1, H3-3A, NIPSNAP2, NHERF1, CPD,
DDX5, SLC7A8, LDLRAD4, STAG3L4, STAG2, ANK2, KANSL1, TENM1, DNAJA2, RASSF3, PRDM16, WWC1, COX11, GFPT1, TNFSF12, HP1BP3, DPYD, RPP38-DT, PDIA4, ENPEP, LRRTM4, TOLLIP, MEX3C, SNCA, METAP1,
PAFAH2, CNIH3, ZFHX4, SCO1, DBR1, KLF6, AP3M1, HSF1, CTNND1, UBR2, TET3, LARP1, LCOR, LCORL, DDR1, CRMP1, DEUP1, TPBG, MNT, LRRTM3, SLC6A6, ANOS1, KLF12, ATP13A3, MIER1,
CTH, MTMR3, PCBP2, SLC35A3, PDE4D, SORBS1, DHX40, CEP128, AICDA, CDCA4, CASP8AP2, TMEM50B, ZNF704, SPTBN1, TTYH3, ZNF217, SMOX, TCF12, NWD2, PNRC1, SLC39A7, KCNJ3, C11orf58, PCLAF, ZC3H11A,
PKNOX2, COL6A6, RERE, HNRNPA2B1, PIWIL1, TOPBP1, FURIN, ELOC, ANO1, NFIA, TMC5, SPART, USP12, ZDHHC20, CDH12, CLK4, CTNND2, HS3ST3B1, TCF4, RAVER2, AGFG1, SEC24A, UVRAG, DENND5B, WDR82,
HCN4, LENG8, TRPC1, CCER1, PCNX1, SYNCRIP, UBFD1, DEK, FRS3, FOSB, IGDCC4, SLC19A2, SHISA6, EEF1AKMT2, TMEM128, TASOR, ELK4, TOR1A, PPARGC1B, SMARCAD1, SLCO3A1, GGACT, TRMT13, DPY19L4, ITGA6,
G3BP1, KLHL15, INSYN2A, LSM5, PGR, MAP7, BAHCC1, MAMLD1, PAXBP1, DAZ3, DAZ2, DAZ1, DAZ4, TMEM132B, FOXO1, CREM, MMP14, IL33, GALNT1, IGF2BP2, UBE2Q1, KDM6B, USP27X, RHOQ, CDH1,
HMGXB4, LTBP2, ERBIN, GPATCH8, RBMS1, GRAMD4, NFYB, SEL1L3, EGR3, WAPL, AEBP2, BCLAF3, CDH10, TMED5, TFAP2A, NDFIP2, IREB2, AHSA2P, PADI2, SGMS1, TMEM70, CACNB2, DDIT4L, GNL1, KDM3B,
AKAP6, KLF11, CHRD, PAK2, ANKHD1, TMCO6, TMEM41B, FOXK2, CNNM1, CPEB2, LMX1A, HERC2, ZDHHC21, WDR44, UBQLN2, CLIC1, TMCC1, TWF2, GPAT4, INPP5E, TMED10, CBL, PRKAA1, KDM6A, ACIN1,
NCOR1, OSBPL9, PLPPR5, ERBB4, PTPRD, SMARCA5, METTL9, ZNF609, UTY, CISH, EPHA3, MAML3, COPS2, PATL1, DSP, UBE2G1, SLC6A15, GCH1, CLIC4, ATP6V0A2, MATN2, ARFGEF2, CDH8, DNAJB4, FOXO4,
VPS36, NRG2, QTRT2, TAF5L, PPP4R4, DGKB, TENM3, BDNF, HMX2, STX5, PER2, SNX4, LUC7L2, ADAMTS1, NAMPT, FOXD3, ZBTB11, HOXC6, SSBP3, NAA30, ATG5, PLEKHA8, HPSE, SLC17A5, AFF2,
TSPYL4, NUMBL, HOOK3, TM9SF4, HSF5, SNN, POU3F1, GNB2, POLH, SPIN1, HACD2, ETV5, MPZ, CDC73, LINC02915, SFMBT2, TOMM70, VAMP2, YWHAZ, ATP1B4, BCL7B, SYNJ2BP, UNC13C, EPAS1, FBXL2,
TLE3, INO80D, TMEM236, RTF1, ZNF777, TBX3, TNPO3, PICALM, CRNKL1, MBTD1, ZC3H6, CAMK2B, ARHGAP42, PITPNB, TBCEL, CDIN1, NUDT21, MYRIP, DNAAF9, THSD4, CMTR1, COPG2, CYLD, SCN5A, CRLS1,
CDC40, TNKS, TNRC6B, RAB11FIP3, SOCS6, CREBBP, UBN2, KY, FKBP14, EPB41L1, HSD11B2, ATP10B, LRRC4, ZCCHC14, FOS, PTGES3, ZC3H10, MXD3, HMGN5, TCAF1, GPR26, C1orf226, SLC35G1, SYDE2, CDH9,
FRMD3, CHODL, PDE9A, TCF20, BCL11A, CALU, RAB27B, CFAP69, PKIB, NEGR1, RNFT1, FZD7, MOXD1, ANGEL1, RIOK1, EI24, KIF11, RBM38, INTS6, FAM169A, PRELID2, CHDH, LMLN, C1orf21, SLC39A9,
PSIP1, SIRT5, CSMD3, LMO3, DUSP14, LIMA1, MZT1, CPNE2, NAB1, YES1, MLLT10, SRSF3, ARID2, TFEC, ERCC6L2, SPCS3, HELZ, NUP153, NEDD1, KCNK5, SUN1, CDC42SE2, CASK, VEGFA, DBF4,
MTA1, BHLHE40, PHB2, FDX1, GRHL2, E2F4, GAS1, COL13A1, OXSR1, UNC5C, ZCCHC24, JARID2, ARL13B, ITGB8, GDAP1, LRP2BP, ZNF148, SCFD1, ADCY7, HDAC2, TMEM132E, RPIA, SCP2D1, LAMP1, SMG6,
SS18L1, ELL2, FOXJ3, TMEM14EP, HMGN4, TPM4, C12orf75, CCDC62, PPP1R9A, ENPP2, MCF2L, ING1, CFTR, PCK1, ABCA8, BNC2, CAVIN4, PTPN12, LSAMP, TP63, STK10, IL13RA1, PRKG2, KIAA1143, SLIT2,
VEGFC, YY1, MCOLN3, KCNE3, MACIR, PCDH8, FAM184A, IFI44L, ACVR1C, LYST, SPOCK2, HLCS, INTS13, MPRIP, KIT, UQCC1, CDK7, ZNF22, ATP2B2, GDF6, JADE1, SEMA4C, PUS10, ADCY3, HIRA,
RAB6B, KCTD18, SKIL, HNRNPA3, AADAT, ST6GAL2, USF3, BCL2L2, TMEM67, GPBP1, FAM8A1, AGO4, FGF12, TMX3, SLIT3, PFDN4, CACNA1B, ZBTB49, CRACDL, BMF, NFE2L1, BBS7, LRRC8C, SANBR, FBXO22,
SLC2A2, SYNGAP1, LIF, AMMECR1, NRIP1, KCNMA1, GRK2, PRPF3, INPP5B, USH2A, CEBPD, ABRAXAS2, CLCN6, ERP44, UBE2W, WASF3, EML1, ARK2C, CELF1, LRRTM2, GMEB1, MCF2L2, COG2, SCN7A, C21orf91,
PDCD6IP, PTPDC1, CHMP1B, ITGA9, ERGIC1, FOXN2, SAMD4B, ADCY1, SMARCC1, MYCBP2, ZNF33B, TAT, AHCTF1, ESYT2, HEG1, ARFGEF1, DNAJC27, FADS3, CBFA2T2, MFN1, MAP3K2, DHX35, ABCA5, ETV6, KREMEN1,
CACNA1C, RNF44, MATR3, VSTM2B, S100PBP, GAS6, STARD7, AP1AR, CADM1, C1GALT1, RALBP1, ZBTB7B, UNKL, IRAK1BP1, NLGN4X, GADD45B, TRAPPC8, CKAP4, PIK3C2B, NAT10, PGAP6, SNX13, RBM15B, HMGA2, XPO5,
TWIST1, PLXNA2, SP3, PGBD5, BMP3, DCP1A, NFAM1, CACNA1A, MARCHF5, TTC39C, RPAP3, DIPK2A, RNF214, MYT1L, GTF3C3, RALGPS1, BAZ2A, VSIG10, DPY19L1, PDS5A, YPEL4, MRPS9, DNAJC14, DAPK1, AS3MT,
UBIAD1, ZNF395, KAT2B, IKZF4, TSHZ3, MTX3, RPS6KA1, NAA15, CEP152, ASF1A, C1orf52, IDO2, IFNLR1, SORL1, CLDN12, TTC28, STEEP1, EAF1, SLC23A2, SRSF10, VPS26C, CSRNP3, PHF8, ATP2C1, PIK3R1,
SNAI2, SMCO1, RPL37, SLC38A4, LPGAT1, SENP5, SIRT1, REXO1, PTP4A1, ARHGAP15, AIMP1, SCAMP1, DOK6, FOXN3, SMU1, BTG3, IFFO2, PRKD3, SMAD6, GAB2, SPATS2L, FRS2, CSAD, ZFP36, ABRA,
SDK1, GMNN, CSMD2, EDEM3, AKT1, QKI, MTDH, SIX4, TRANK1, ZZZ3, ICE2, ATP2B3, MINAR1, KAT6B, L3MBTL4, TOP1, PI4KB, CALM1, RAPGEF2, BLTP2, DORIP1, SC5D, FBXO30, KPNA4, USP31,
EPHB2, SPTSSA, KLLN, MFSD6, FMN1, PPFIA1, KIAA1671, DACH1, GLYR1, NPM3, BNIP2, DNAJC8, CPED1, DNMT3B, LRWD1, FIGN, FOSL1, FYTTD1, THBS2, THBS1, MOSPD1, CLDN10, ZCCHC10, CDH11, ISY1,
DKC1, STXBP5L, GULP1, JPH3, RHBDF2, KCNH1, MAFK, METTL16, EMC8, ANKRD44, CDK5R1, DR1, NCBP3, TMEM123, TSC22D2, BICDL1, THAP6, ID4, UNC80, KDM4C, FOXC1, ANO6, MLX, BEND3, MRTFB,
BTBD7, KIDINS220, SIPA1L2, GDAP2, GOLPH3L, CTNNBIP1, SLC24A4, FUT9, PTPN2, SETD1A, EYA4, EEF1AKMT3, SLC10A2, RAB3IP, HMGN1, GOSR2, EFNA4, COLGALT2, SNX9, THAP4, ATP11A, ELAVL4, GIGYF2, SNX25, PRRG1,
HMCN1, ARHGAP5, RBMS3, STX1A, PIP5K1A, CD2AP, WNT1, ADGRL2, FECH, HMGB3, SREK1, TSPYL2, KIFC3, RNF122, MFHAS1, VANGL1, LRRC40, LMNB2, DBP, PALS1, SP2, USP53, TIAM1, LASP1, SRP19,
SLC6A8, AFDN, PI4K2B, PRR12, FAM76B, INTS10, SCUBE2, H3-3B, CCDC50, PMP2, FZD3, MME, IPO9, MRGBP, STAG1, FGF5, LUZP2, MSI1, CPSF4, ZDHHC7, RAB14, GCLM, ATM, NEMP2, SEMA3G,
MYB, CCND2, PCSK1, GJB6, RPS24, STARD13, SHMT1, SLIT1, SETD2, NPTX1, DENND6A, U2SURP, CCDC85C, RUNDC3B, SULT4A1, LRBA, NEXMIF, F3, CTSV, ANKRD52, HDAC8, SKAP2, ONECUT2, ATXN1L, GDPD1,
POLR1E, LARP4, LZTFL1, CTNNB1, CPT1A, TMEM229A, ATP2B1, SEPTIN11, SELE, EDC3, DCX, TMEM185B, OSTM1, SLC4A4, KCMF1, LRP2, FBXO45, SIAH1, BPNT2, SKI, SCD, FOXP2, PDCD4, ANKRD13C, FAM120C,
MSANTD2, NABP1, CDK13, SIK2, KMT2D, OBI1, EIF2AK3, VIRMA, HDGFL3, ST3GAL3, HIVEP2, ELOVL7, DLGAP2, BTG2, FUBP3, C8orf34, KPNA3, FUNDC2, FGF18, MAPK8IP2, GATAD2B, TCF15, TRAF4, CCNYL1, SESTD1,
ZNF503, SRSF6, PEX2, MAP1LC3B, ZBTB18, STIMATE, STRN3, CLOCK, MAGI2, S1PR3, NLGN2, TFAP4, DIS3, ARHGAP21, INTS2, SP6, CEP55, RPS6KA3, ARHGAP30, RALYL, LRP1B, RASAL2, SPRY1, ZNF652, RBM24,
CLYBL, ZNF592, MXD1, TFDP2, ATF1, PGAP1, DCBLD2, NUAK2, SLC60A2, PARP8, RELL1, ENPP4, SRF, PAK6, BRSK2, SLC41A1, RAPGEF6, NCOA7, CHST15, CSRNP1, SAMHD1, MIA3, PDGFRB, DTD2, FAM120A,
PUM2, SENP6, COA5, DRAM1, FYRD1, FMNL1, MBNL1, CLIP4, BCL11B, RRS1, DGCR8, PPFIBP1, TPPP, GRIA1, TAOK3, DPP8, ELFN1, ACSS1, MEAF6, FXR1, UGDH, TBC1D12, HDAC1, ARHGAP24, CMTM6,
FSTL4, SREK1IP1, CACNG7, PIEZO2, KMT5B, CPSF7, BACH2, TCF7L2, CROCC, DDB1, POM121C, ESRRG, C1orf56, INHBB, PTER, EIF4A1, ESM1, CDK1, RNMT, GLI2, PPP1CB, PDPK1, SLC1A3, TIA1, DIP2B,
VPS13D, CRACD, DNAJB14, ECE2, NAV2, ZC3H4, APPBP2, TCAIM, DCUN1D5, ZDHHC5, HIBCH, DNAJC3, TRIM62, FAM124A, EEF2K, TOX, MTMR12, OPN3, SLC60A1, CDC42EP3, MAP2, CNTD1, BRWD3, RIMS2, PURB,
GRSF1, PPP1R3F, PPP1R12B, KLHL23, NRG3, FAM199X, ANKRD49, PHOSPHO2-KLHL23, GRPEL2, STX7, CPSF2, FBXW2, PTPRF, NHLRC2, RBPMS, POU2F1, ABCE1, CTBP1, ACVR1, NOL4L, RORA, WDFY3, LRRFIP1, DSEL, TMPRSS13,
CDKN1A, GRIA2, MREG, ATG2A, PTPRE, POLR2D, ACSL3, UPK1B, PPP3CA, PDSS2, ADCY9, KCNT2, UBE2G2, NREP, ZNRF1, ZNF706, TRERF1, SMAD2, RRAS2, GRIK2, NEUROD1, NRSN1, PLXNA1, BEGAIN, RASSF8,
NAPB, ERLIN2, SRP68, RPS6KA4, CACNA1D, RNF166, CELF5, SF3B3, CWC25, ABAT, POU4F2, PHF23, DAZL, CUX1, ZKSCAN2, C17orf75, NUMB, XPO1, TET1, HIGD1A, HYCC2, MAPRE3, TRMT9B, ELOVL4, EPHA10,
ARL2BP, RIMS1, DAPK2, CUX2, ZNF362, YAF2, MET, CTDSP1, MCMBP, CHL1, ZNF518A, PTGER4, ARSJ, TAOK1, KDM1B, DLX1, GLB1L3, OSBP2, ANP32A, MIDEAS, UBE3A, CANX, AGO1, ARHGEF2, CYP7A1,
ALCAM, YTHDC1, AHNAK, PRKAG2, CAPN15, PHLDB2, PCSK6, RASA3, ABLIM3, EEPD1, NIPBL, ENOX2, TBC1D15, USP13, HECTD2, N4BP2, SZRD1, SGK1, NOTCH2, FSD1L, GLUL, TMED7, SPATA2, MALT1, PIP4K2A,
AKAP11, IPO7, PUS7, BRAP, FGF9, TMEM266, ZBTB44, SCARB2, GLUD1, CELF2, BCL9L, COXFA4L3, CCND1, FAM241A, AQP11, CAMLG, SLC22A23, TADA2B, KCTD9, GPD2, TP53INP2, ADCYAP1, MON2, PLAG1, ATP8A1,
ATXN3, RBM18, CBFB, LAMTOR3, TNIK, DIP2C, PHACTR2, MCL1, TRAK2, CALML4, ZXDA, EPN2, ELK1, ARHGEF12, OLFM3, CELF3, CAPRIN1, CNOT2, PTCH1, ERO1A, RBM22, ZFPM2, NRARP, PABPC4L, ZNF2,
HNRNPUL1, NHSL1, ABHD13, KAT6A, SHROOM4, KIF5C, ZMYM2, ABI2, ANAPC7, ARL3, SORCS1, KLF3, EPB41L4B, PAG1, TBC1D2B, USP34, TTC33, PDE10A, CORO2A, NOL4, MEF2D, PLAGL1, UBN1, KCNA5, KANSL1L,
RAB40C, JCAD, CAMK2N2, WDR26, PTGER3, SRSF1, DLC1, PPP2R2A, ST18, SLC25A25, SGCD, USP24, PDK3, IPMK, SPRED1, KIAA1217, GAB1, LAMP2, DNAJB9, EYA3, RXRA, EIF1AX, ZNF518B, HAUS3, TMEM26,
STK24, SH2B3, SLC1A2, OGT, EMP2, PTAR1, SBNO1, PRICKLE1, RBM41, ARID1B, SETBP1, OTP, ASXL1, FAM135B, PKIA, SLITRK5, PDE8B, RRM2B, TRIM44, KMT2C, CCDC141, SEMA6A, FGD4, EGFLAM, TBL1X,
C3orf80, OPCML, RAI14, STX11, DLGAP4, ADAM12, DLX6, SPTY2D1, CBX1, PDXDC1, GGPS1, ZKSCAN8, RIOK3, PRKAB2, ATAD2B, BDP1, ANKRD28, RNF180, MTM1, CYTH3, PDGFC, LIMCH1, TRAPPC10, TBC1D20, ADAMTS17,
BRPF3, SLC6A1, TMCO1, ARID4A, BMPR2, SATB1, UNC5D, DSC2, OXNAD1, KCNH8, GID4, PRPF40A, MBLAC2, ZEB2, GOSR1, PTPRJ, MAF, PHIP, SRD5A3, PLAA, PRP4K, FZD4, HECW2, LYPD6, KDM5A,
ATXN7L1, PRICKLE2, THSD7A, CLDN11, NAPEPLD, PAM, TMEM33, SMIM13, CFAP44, HDAC4, ETS2, ACAP2, STRN, CLCC1, ENAH, ATG2B, NEO1, ABTB3, PRKCE, CFAP97, TMEM106B, RIC1, DIP2A, ANKFY1, USP14,
ZNF516, ZNF365, SGIP1, PSTPIP2, MACC1, RXRB, GLRA3, ANGPT2, SMCHD1, CCNL2, BAGE2, BAGE3, PRR5L, ZBTB38, SLC16A2, PDE7B, SLC26A2, CEP104, IGF1, ACADSB, LRATD1, FAM53A, DLG2, PIK3R2, JMY,
EGLN1, ARHGAP31, UHMK1, UBL3, EBF3, RUNX1T1, AP4E1, TRPM7, VPS37B, ARL4C, GLIS3, PPT2, SLC16A14, NEDD4, EIF4E, ZEB1, RIC8B, FBRS, PPARGC1A, GSE1, PHF14, SLC35F1, GPC6, PCDH18, SHISA4,
KLHL8, B4GALT1, IPO5, IGDCC3, RDH10, MAFG, MDM2, PRTG, LRRC2, BHLHE41, SLC2A3, SYNPO, SAMTOR, GRIP2, DGKE, STAM, CCDC186, APBB2, RBFOX1, RNF111, PPP6R3, CTIF, CPNE3, NR3C1, DOT1L,
SLF2, PAPOLG, SPAST, KPNA1, KIAA0825, GATC, ZFX, ETV1, DAB2IP, FAM131B, ATG12, RNF169, PALM2AKAP2, ELAVL3, RC3H1, SLC12A5, CREBRF, HS2ST1, ST6GALNAC3, TTC14, ZDHHC23, TLL1, ZMIZ1, NUFIP2, SLC19A3,
TMTC1, SNX27, COMMD2, LDB3, LRP8, BRD3, ENDOD1, LARP4B, BCAT1, DYRK1A, XRN1, STAT5B, DHTKD1, HRH1, ITPR2, ZDHHC3, ULK2, SGCB, MYO10, SHE, STX6, ANKRD12, ATG14, BCAM, TARDBP,
CRIM1, MITF, GABRB2, LPCAT2, ADARB2, KLHL3, XPO4, NOVA1, ERC1, AMER1, NUS1, CCDC6, CNOT6L, RAP2B, SPRY4, ZNF529, ITCH, KCTD12, EIF4E3, DCAF10, LPP, LUZP1, SMAD4, LGI2, CDH6,
RNF144B, NFIB, NSL1, PHC3, NSD1, EIF4EBP2, CEP41, FAM110C, ADAT2, CUL3, THRB, SLC6A17, ACVR2B, FRMPD4, MDM4, MEGF9, SH3PXD2A, FKBP5, ZFTA, RPGRIP1L, ERMN, IGF2BP1, DYRK2, DIO2, FAXC,
SOX13, TMTC3, SEC63, LEPROT, TSHZ2, SLC2A13, GCNT1, MAPK1, INSR, VAPB, ABHD2, DICER1, TRPS1, RUNX1, SHANK2, MCTP2, NFAT5, PCYOX1, MIMS1, MYCBP, CDK6, SOX11, TRIM13, TANC2, VAPA,
MED29, ENPP1, TENT4B, GK5, NR4A3, MID1, BBX, CHIC1, DIXDC1, BICD2, STX17, CAMK2D, EREG, KMO, AKT3, RIMOC1, CCNT2, USP45, F11R, TNRC6C, FAR1, PPM1A, CERS6, NKD1, RBM33,
FBXL18, MYEF2, KIAA0408, SLC30A8, ZBTB41, TRIQK, MTCL3, RAB11FIP4, CREBZF, SOCS7, HCFC2

Gene set: hsa-miR-548c-3p
Link: http://www.targetscan.org/cgi-bin/targetscan/vert_70/targetscan.cgi?mirg=hsa-miR-548c-3p
